# protein maturation

Organism: Dictyostelium discoideum
Source: Gene Ontology annotations
Aspect: biological process
Evidence codes: IBA biological aspect of ancestor; IEA electronic annotation; ISS sequence or structural similarity

Any process leading to the attainment of the full functional capacity of a protein.

Genes annotated directly (4):
- ccs (copper chaperone for superoxide dismutase): acts upstream of or within, ISS
- fam96B (DUF59 family protein): involved in, IEA; ISS; IBA
- mms19 (hypothetical protein): involved in, IEA; ISS; IBA
- sec11 (microsomal signal peptidase subunit): acts upstream of or within, ISS | involved in, IEA; IBA

Genes annotated directly: involved in, IBA (11):
DDB_G0267712 DDB_G0281589 DDB_G0285927 nfu1 atox1 DDB_G0274303 DDB_G0284809 isca1 DDB_G0292836 DDB_G0283269 natA

Genes annotated directly: involved in, ISS (4):
- ciao1 (WD40 repeat-containing protein)
- DDB_G0272178 (DUF1715 family protein)
- DDB_G0275853 (transmembrane protein)
- qpct (glutaminyl-peptide cyclotransferase)

Genes annotated directly: involved in, IEA; IBA (5):
fam96A, spc3, spc2, spc1, DDB_G0287645

Genes annotated directly: involved in, IEA (4):
- DDB_G0278333 (hypothetical protein)
- DDB_G0283049 (hypothetical protein)
- DDB_G0290027 (bolA family protein)
- dgtB (dolichol-phosphate-mannose synthase)

Further genes annotated to more specific terms (161):
DDB_G0285765 cchl DDB_G0287225 pfdn4 zpr1 DDB_G0281775 DDB_G0295681 tbcD pigO DDB_G0269502 cct8 pigW smp3 DDB_G0279183 DDB_G0280773 DDB_G0282011 cypD pigL DDB_G0268042 grp94 mhsp70 DDB_G0276445 pigM DDB_G0292186 dohh-2
pfdn6 dhps DDB_G0276251 DDB_G0292818 ppiA DDB_G0281323 DDB_G0270738 DDB_G0282337 ahsa DDB_G0286165 DDB_G0280235 pfdn5 DDB_G0269736 DDB_G0275039 DDB_G0288215 hspL DDB_G0267952 lyrm7 pfdn1 ppwd1 DDB_G0287287 DDB_G0269560 sti1 DDB_G0269782 cct6
DDB_G0275595 DDB_G0280891 DDB_G0275849 cypB nudc DDB_G0284249 hspH phlp1 DDB_G0280227 arl2 rcdK cdc123 DDB_G0295811 DDB_G0292036 DDB_G0293976 dymA ppiD capB DDB_G0288849 DDB_G0281527 DDB_G0293378 ppil3 ppiH DDB_G0291568 DDB_G0277039
DDB_G0291314 DDB_G0288265 pigT DDB_G0287811 atg4-2 pspA DDB_G0275109 DDB_G0279491 DDB_G0270268 psmD9 cct2 hspI dnajc3 pigS DDB_G0278179 DDB_G0288293 DDB_G0279049 trap1 rpc2 pigQ pigK psenB DDB_G0288903 DDB_G0282313 tagC
zmpste24 pfdn2 DDB_G0283753 cct3 pigH psenA cypE cct4 pdi2 acbA phlp2 atg4-1 DDB_G0271296 DDB_G0293934 DDB_G0287107 DDB_G0275227 DDB_G0282169 crtA hspE-2 hspK DDB_G0268358 DDB_G0292430 DDB_G0288963 DDB_G0284247 fntA
pdi1 pigA ppil2 DDB_G0295729 ddj1 cct7 DDB_G0293678 cct5 DDB_G0279279 DDB_G0272006 pfdn3 DDB_G0268902 cnxA DDB_G0293674 DDB_G0290221 hspD pigF pigN tcp1 DDB_G0278789 DDB_G0285709 rcaA pigX aph1 DDB_G0292570
dohh-1 DDB_G0285827 hspA ttc4 pigB pigC hspB grpE ncstn nat5 hspE-1

Identifier: GO:0051604
Parent terms: is a protein metabolic process; part of gene expression
Child terms with annotated genes: protein folding (96); N-terminal protein amino acid acetylation (1); peptide pheromone maturation (1); peptidyl-hypusine biosynthetic process (3); protein lipoylation (1); attachment of GPI anchor to protein (6); protein processing (27); protein-tetrapyrrole linkage (2); CAAX-box protein maturation (6); GPI anchored protein biosynthesis (29)
